Organism: Homo sapiens
Source: Harmonizome dataset GO Biological Process Annotations 2023
Set type: biological process
Association: gene-biological process associations from curated gene annotations
Measurement: association by literature curation

Genes (12):
- ABL1 (ABL proto-oncogene 1, non-receptor tyrosine kinase)
- ABL2 (ABL proto-oncogene 2, non-receptor tyrosine kinase)
- BICD1 (BICD cargo adaptor 1)
- ESR1 (estrogen receptor 1)
- FGF2 (fibroblast growth factor 2)
- FGFR1 (fibroblast growth factor receptor 1)
- FLT1 (fms related receptor tyrosine kinase 1)
- HRAS (HRas proto-oncogene, GTPase)
- KIT (KIT proto-oncogene, receptor tyrosine kinase)
- PDGFRA (platelet derived growth factor receptor alpha)
- PDGFRB (platelet derived growth factor receptor beta)
- RASGRP1 (RAS guanyl releasing protein 1)

Gene set: regulation of phospholipase C activity
Any process that modulates the frequency, rate or extent of phospholipase C activity. (Gene Ontology, GO_1900274)
Link: http://amigo.geneontology.org/amigo/term/GO_1900274
